Organism: Homo sapiens
Source: Gene Ontology annotations
Aspect: biological process
Evidence codes: IEA electronic annotation

Genes annotated directly (1):
- RNLS (renalase, FAD dependent amine oxidase): involved in, IEA

Further genes annotated to more specific terms (47):
HTR2A, GSK3B, SULT1A3, LRRK2, FLNA, DRD3, HTR4, GNAL, RGS9, DRD5, GNG2, GNAS, GNB1, PRKD1, DRD1, HTR2C, GNA11, HTR1A, HTR7, HTR2B, ADCY6, DRD4, PRKN, SIN3A, HTR3B,
DRD2, GNAO1, MIR17, TGM2, HTR3C, APLP1, ABL1, HTR3D, ARRB2, SLC6A4, HTR3A, AKT1, GSK3A, PTGER1, SLC1A1, GNB5, HTR3E, NR4A3, HTR6, GNA14, APP, GNAI1

GO term: response to catecholamine
Any process that results in a change in state or activity of a cell or an organism (in terms of movement, secretion, enzyme production, gene expression, etc.) as a result of a catecholamine stimulus. A catecholamine is any of a group of biogenic amines that includes 4-(2-aminoethyl)pyrocatechol [4-(2-aminoethyl)benzene-1,2-diol] and derivatives formed by substitution.
Identifier: GO:0071869
Synonyms: response to catecholamine stimulus
Parent terms: is a response to monoamine; is a response to oxygen-containing compound
Child terms with annotated genes: cellular response to catecholamine stimulus (47); response to norepinephrine (4); response to dopamine (42); response to oxidopamine (1)
